Set: intraciliary transport (GO:0042073)
Species: Danio rerio
Database: FishEnrichr library GO Biological Process 2018
Set type: genes annotated to a Gene Ontology biological process

Genes (22):
cep131, dync2h1, dync2i2, dync2li1, ift122, ift140, ift20, ift46, ift52, ift54, ift56, ift57, ift70, ift74, ift81, ift88, lca5, mak, ttc21a, ttc21b, wdr19, wdr35
